GO term: CAK-ERCC2 complex
Species: Mus musculus
Database: Gene Ontology annotations
Description: A protein complex formed by the association of the cyclin-dependent protein kinase activating kinase (CAK) holoenzyme complex with ERCC2.
Identifier: GO:0070516
Synonyms: cyclin-dependent protein kinase activating kinase holoenzyme-ERCC2 complex
Parent terms: is a nuclear protein-containing complex
Aspect: cellular component
Evidence codes: IBA biological aspect of ancestor; IEA electronic annotation; ISO sequence orthology

Genes annotated directly (4):
- Ccnh (cyclin H): part of, IEA; ISO
- Cdk7 (cyclin dependent kinase 7): part of, IEA; ISO
- Ercc2 (excision repair cross-complementing rodent repair deficiency, complementation group 2): part of, IEA; ISO
- Mnat1 (menage a trois 1): part of, IBA; IEA; ISO
